# PMC6050396-fphar-09-00737.nxml--Up-regulated Genes

Organism: Homo sapiens
Source: Enrichr library Rummagene signatures
Set type: gene sets mined from supplementary tables of open-access papers
Resource: https://rummagene.com/

Labelled up (14):
- SELL (selectin L)
- PLAT (plasminogen activator, tissue type)
- CXCL2 (C-X-C motif chemokine ligand 2)
- PDGFRA (platelet derived growth factor receptor alpha)
- TIMP1 (TIMP metallopeptidase inhibitor 1)
- CXCL3 (C-X-C motif chemokine ligand 3)
- PROCR (protein C receptor)
- PF4 (platelet factor 4)
- CXCL1 (C-X-C motif chemokine ligand 1)
- NPPB (natriuretic peptide B)
- PF4V1 (platelet factor 4 variant 1)
- PTGS2 (prostaglandin-endoperoxide synthase 2)
- APOE (apolipoprotein E)
- MMP9 (matrix metallopeptidase 9)

Study: PMC6050396
